E2F5 (E2F transcription factor 5)
Homo sapiens, ChEA3 tissue library, cervix

Content: genes co-expressed with the factor in samples of this tissue

Co-expressed genes (300):
SAR1B, METTL2B, PDE6A, PAAF1, ZNF519, CTD-2554C21.2, BCAS4, RP11-849H4.2, CCDC125, RP11-455G16.1, LRTOMT, TYW5, ASB3, HTN1, NIBAN3, ZSWIM7, CA5A, KCNB1, COQ6, EPB41L4A, GSG1, THAP6, BCAS3, ANXA2R, IFT22,
KLRD1, RP11-153M7.3, TBC1D32, ASPA, COX18, POLN, RBMX, PRKAB1, NME6, HERC2P8, CPAMD8, RP11-286N22.8, PCDHA4, CCDC150, HERC2P5, CNKSR3, ZNF552, TRAPPC2, C4orf36, PARP15, UGT1A1, NWD1, SLC27A5, DNM1P46, ZNF674,
SEPTIN7P2, SSTR2, ACSBG1, ZNF543, ABCC6, ORAI2, CCDC38, RPP14, RPAIN, MBD5, CALM2P2, ATP9B, TMEM138, ALG11, POTEE, BEST3, TAF8, CCDC30, ZNF3, ZNF101, KCNA7, ZNF250, L2HGDH, GNRHR2, TMEM41B,
ZC3H8, ZNF670-ZNF695, KCNV1, HINFP, CATSPER2, MYH3, ILKAP, ILDR1, SEPTIN14, AC136289.1, AC004076.7, CRIPTO, COL28A1, NPM1P27, NDUFA9, HELB, AIRIM, GABPB2, NEDD4, ZNF432, SLC35D4, CELP, PLEKHB1, CHRNA7, GOLGA8R,
DNAH7, AKAP5, MTFMT, ZNF114, TSLIG3C, IRAK1BP1, C15orf40, AL023806.1, RP4-673D20.3, ZNF8, DHODH, C12orf43, AC008072.1, ZNF716, PPP1R14BP2, ZNF554, ZNF677, TFDP2, IDI2, KCNJ6, SNX29P2, AC007040.11, ZNF726, ZNF264, BHMT,
LRRTM4, FREM2, SRP72P2, RP11-229P13.2, GATAD1, ZNF17, ZNF782, LRCH3, ATP6V0A2, RP11-74M13.4, CEP104, TRUB2, FANCD2OS, PEX26, PADI4, CFAP107, C2orf92, TMEM116, WTIP, ZRANB3, GNGT1, CFAP54, ZNF826P, LSM8, LINC02210,
RILPL1, ASTN2, PTPN7, LRRC37A5P, CCDC157, SHISA9, FAM221A, NUP42, RP11-648O15.1, PDE4C, WHAMMP3, SEC14L6, SULT2A1, ZNF99, GDPD1, EPHA10, COL9A1, WDR72, SLC30A8, SLFN12L, CLN8, SLC19A3, PRORY, OPA3, FSIP2,
AL354828.2, RWDD2A, ZNF419, C12orf60, DYNC2LI1, CHST12, CYSLTR1, CSKMT, ABCC9, ABCC13, GCC2, SLC35E2A, LRRD1, RP5-1000K24.2, EXD1, TRMT10B, RP11-58E21.1, AP4S1, MPLKIP, GTPBP10, PMS2CL, TTLL10, DNAH9, FAM151B, GRAMD4P3,
RIMKLA, OLA1P2, NBEAP1, ZNF439, CYP2B6, VSIG1, USHBP1, UBAP1L, WFDC11, GSTT4, ZNF669, SLC35E3, RABEPK, ABHD1, FSD2, RSPH3, P2RX2, LMX1B, ZNF383, MTND1P10, SNX18P12, ZNF321P, ZNF274, TADA2B, UGT2A1,
RAD51D, CCL16, CYB561A3, SUCLG2P4, TSPAN19, MYOZ3, KCNJ16, DFFB, OTUD6A, TMEM67, RAB36, BLTP3A, DMGDH, FAM197Y2, CTB-50L17.14, FSD1, RP11-226E21.4, ACADSB, TMEM209, KNG1, PLPPR3, FTO, KPNA5, ZIM3, NOXO1,
DFFA, GFRA1, PCBD2, GDF5-AS1, POLR2J4, MCPH1, LGALS14, AC068044.1, SPN, AC092933.4, KANK3, ZFP2, PDE1B, MCHR2, SCD5, KIAA1328, CH17-125A10.1, RP11-542C16.2, CTD-2349B8.1, PPP5D1P, CEP112, NOS2P3, DTNA, KHDC1, C12orf76,
RP11-231P20.6, HAVCR1, OR7E21P, QTRT2, CCDC60, GPR4, MYH13, AS3MT, RASL10A, MYH4, KRTAP5-4, RNF125, CA5B, ZIC4, SNX18P14, RNF115, RBMXP2, KRT8P24, KANSL1L, ING5, KRT18P51, ZNF829, CTB-134H23.3, AC126365.1, FAM227A
